Phenotype: respiratory acidosis
Species: Mus musculus
Database: Mouse Genome Informatics, Mammalian Phenotype annotations of single-gene genotypes
Description: acidosis caused by retention of and increased blood concentration of carbon dioxide, often caused by decreased ventilation (hypoventilation); results in decreased blood pH unless kidneys compensate by retaining bicarbonate
Identifier: MP:0012550
Synonyms: carbon dioxide acidosis; hypercapnic acidosis
Parent terms: is a abnormal respiratory system physiology; is a acidosis

Genes whose perturbation gives this phenotype (1):
- Ca2 (carbonic anhydrase 2): Car2<n>/Car2<n> PMID:16217040
